Organism: Homo sapiens
Source: TransmiR v3, ChIP-seq

Level 1: binding at a predicted promoter (1):
- hsa-mir-12136

Level 2: binding at a promoter supported by high-throughput data (2):
- hsa-mir-4485
- hsa-mir-6723

Transcription factor: SOX4 (SRY-box transcription factor 4)
